# mitochondrial fission

Organism: Dictyostelium discoideum
Source: Gene Ontology annotations
Aspect: biological process
Evidence codes: IBA biological aspect of ancestor; IEA electronic annotation; IMP mutant phenotype

The division of a mitochondrion within a cell to form two or more separate mitochondrial compartments.

Genes annotated directly (3):
- aif (apoptosis inducing factor): acts upstream of or within, IMP PMID:31991113
- cluA (150 kDa protein): acts upstream of or within, IMP PMID:22980139
- DDB_G0280367 (hypothetical protein): involved in, IEA; IBA

Identifier: GO:0000266
Synonyms: mitochondrial division
Parent terms: is a mitochondrion organization; is a organelle fission
